Disease: nemaline myopathy 6
Species: Rattus norvegicus
Database: Alliance of Genome Resources disease annotations
Description: A nemaline myopathy characterized by autosomal dominant inheritance of childhood onset of slowly progressive proximal muscle weakness, exercise intolerance, and slow movements with stiff muscles that has material basis in heterozygous mutation in the KBTBD13 gene on chromosome 15q22.
Identifier: DOID:0110935
Synonyms: NEM6; nemaline myopathy 6, autosomal dominant
Parent terms: is a autosomal dominant disease; is a nemaline myopathy
Evidence codes: IEA electronic annotation

Associated genes (1):
- Kbtbd13 (kelch repeat and BTB domain containing 13): implicated via orthology, IEA based on KBTBD13 (Hsa)
